# TFEC (transcription factor EC)

Organism: Homo sapiens
Source: ChEA3 tissue library, urinary
Content: genes co-expressed with the factor in samples of this tissue

Co-expressed genes (300):
PRLR, CUBN, BKGD, LRRC19, UGT3A1, WDR72, RP11-407N17.3, FMO1, CLCN5, ENPEP, SELENOP, DAB2, KL, ACE2, SLC5A12, SLC13A1, GLYATL1, SLC16A9, SLC17A1, NOX4, BDH2, SLC3A1, ALDH6A1, HNF4G, GLYAT,
PBLD, TMEM106A, HNF4A, TINAG, ENTPD5, RIDA, NPR3, SUCNR1, ZNF804B, GATM, PAH, PLPPR1, DMGDH, DPP4, AGXT2, ACSS3, GBA3, BHMT, A1CF, ACAA2, IQGAP2, RHOBTB1, ITM2B, ARHGAP24, SNX29,
SLC16A4, SLC1A1, ANK2, TMEM52B, BBOX1, EPHX2, AFM, SLC36A2, MAOB, MME, SLC22A24, ACSM2B, SLC6A13, STX7, ATP6V1B2, CYP27A1, IFT88, CCDC198, BHMT2, SLC22A2, CLTRN, MGAM, RGN, ACADSB, ABAT,
LMBRD1, CGNL1, ADD3, CHDH, TRPM3, AP000445.1, DDC, FZD4, GIPC2, ACSM2A, RNF152, HAO2, ABCC6, CRYL1, SLC16A12, SLC10A2, AQP1, CREBL2, SLC7A7, LGR4, GK, NHERF4, CTC-224D3.1, KCNJ16, CLDN2,
XPNPEP2, CLIC5, HGD, CAT, AMACR, TSPAN12, SLCO4C1, SLC28A1, GPD1, ARSB, HOGA1, ACSM3, SLC34A1, EHHADH, DIO1, ACOX2, ALDOB, FUT6, SNX30, AUH, ANGPTL3, FBXL5, CLRN3, OIT3, PCK1,
SLC23A1, ENPP6, GALM, USH1C, ALDH8A1, SHMT1, TMEM174, SLC13A3, FMO4, SLC6A19, AGMAT, MRO, SUCLG2, HECW1, ANPEP, ACMSD, SLC47A1, CTXN3, CFI, ALAD, SLC22A11, SMTNL2, CLDN10, SLC7A9, TPMT,
GJB1, TMIGD1, MAF, IYD, CA4, TCN2, NPL, PLG, SLC22A8, SLC5A9, ALDH3A2, ACAT1, TLN2, ADH6, KBTBD11, C1orf115, CYB5A, PHYH, GINM1, MPC2, PIPOX, SLC22A6, MSRA, HPN, LRRK2,
FCAMR, VAV3, SLC7A8, CXCL14, CD164, OGDHL, MTARC2, CTSB, PRCP, RBP5, SLC39A5, HNF1A, GSTA2, PARM1, NAT8, CISH, CMBL, PHYHIPL, RNF212B, CYP4A11, TTC38, ASPA, EMCN, SERINC1, UPB1,
PTH1R, HIBADH, CNDP2, RERG, SDHD, MMUT, PKLR, VIL1, NPNT, EPB41L3, SUCLG1, SLC17A3, ECHDC3, PPP1R21, IL17RB, APOM, AOX1, MYOM3, OTOGL, ALDH4A1, ENPP2, SLC23A3, RASSF4, FAHD1, DDAH1,
NDUFA5, SLC22A13, DAO, GPAT3, BCL2, MAJIN, PLPP3, DPYS, PCCA, G6PC1, SLC2A2, SLC47A2, DPEP1, CTSLP8, IGFBP4, C5, SERPINA5, CRYM, SLC5A8, ACY1, RAB11FIP3, PCYOX1, FBP1, FBXO21, FOLH1B,
CDHR2, BBS1, CALML4, TRPC7, ACSF2, SMIM24, SLC4A4, AZGP1, CDK14, PEPD, ISCU, RAB29, SLC13A2, CIDEB, SLC25A42, GLUD1, ABCC6P2, ACADM, TMEM86A, IMPA2, GSTA1, TMT1A, TMEM176A, ARHGEF3, TSPAN9,
CYP4F2, STRADB, TRPV4, SLC22A7, RALYL, AZGP1P1, ASB15, HPD, FAM151A, ASS1, KHK, RNF180, PECR, FOLR1, GNS, HADHB, AKR7A3, TMEM37, SLC12A3, AC009014.3, SUSD2, DOK6, PODXL, ACY3, SUOX
